TMEM185A
Homo sapiens, Enrichr library BioPlex 2017

Set type: proteins that physically interact with the named protein or belong to its complex
Resource: http://bioplex.hms.harvard.edu/

Genes (44):
ERICH5, TBC1D24, CPNE2, EPHA2, REEP6, SVIP, GAP43, OSTF1, SRC, NRAS, GNA13, TMEM185B, CSNK1G1, GNAQ, RRAS, CCNY, STX3, CXADR, FYN, AIDA, EFR3B, ATP6V0A2, EEPD1, C1orf21, RAP2A,
HRAS, UQCC2, EFR3A, GPRIN1, CPNE8, YES1, ATP11C, PALM, PAG1, PTPRG, CCNYL1, UBTD2, CACNA2D1, NCAM1, HPCAL1, GNAZ, ATP6V0A1, NCS1, TSPAN6
